Organism: Rattus norvegicus
Source: Gene Ontology annotations
Aspect: biological process
Evidence codes: IEA electronic annotation; ISO sequence orthology

Genes annotated directly (4):
- Tmem100 (transmembrane protein 100): acts upstream of or within, ISO
- Hey1 (hes-related family bHLH transcription factor with YRPW motif 1): involved in, ISO
- Hey2 (hes-related family bHLH transcription factor with YRPW motif 2): involved in, IEA; ISO
- Notch1 (notch receptor 1): involved in, IEA; ISO

Further genes annotated to more specific terms (2):
Dll1 Rbpj

GO term: arterial endothelial cell differentiation
The process in which a relatively unspecialized endothelial cell acquires specialized features of an arterial endothelial cell, a thin flattened cell that lines the inside surfaces of arteries.
Identifier: GO:0060842
Parent terms: is a blood vessel endothelial cell differentiation
Child terms with annotated genes: arterial endothelial cell fate commitment (2)
